Set: LINC00707
Species: Homo sapiens
Database: Enrichr library lncHUB lncRNA Co-Expression
Set type: genes whose expression correlates most with the named gene across public RNA-seq samples
Resource: https://amp.pharm.mssm.edu/lnchub/

Genes (100):
- ADGRF4 (adhesion G protein-coupled receptor F4)
- AHNAK2 (AHNAK nucleoprotein 2)
- ANLN (anillin, actin binding protein)
- ANXA8 (annexin A8)
- ANXA8L1 (annexin A8 like 1)
- APOBEC3A (apolipoprotein B mRNA editing enzyme catalytic subunit 3A)
- BAK1 (BCL2 antagonist/killer 1)
- BICD2 (BICD cargo adaptor 2)
- BMAL2 (basic helix-loop-helix ARNT like 2)
- BNC1 (basonuclin zinc finger protein 1)
- C11orf91 (chromosome 11 open reading frame 91)
- C1orf74 (chromosome 1 open reading frame 74)
- CARD17P (caspase recruitment domain family member 17, pseudogene)
- CDCA2 (cell division cycle associated 2)
- CDH3 (cadherin 3)
- CEACAM19 (CEA cell adhesion molecule 19)
- CGAS (cyclic GMP-AMP synthase)
- CLCA2 (chloride channel accessory 2)
- CLMB (calcimembrin)
- COL17A1 (collagen type XVII alpha 1 chain)
- CSTF3 (cleavage stimulation factor subunit 3)
- DEFB103A (defensin beta 103A)
- DEFB103B (defensin beta 103B)
- DSC2 (desmocollin 2)
- DSG3 (desmoglein 3)
- DSP (desmoplakin)
- DUSP7 (dual specificity phosphatase 7)
- FGFBP1 (fibroblast growth factor binding protein 1)
- FOSL1 (FOS like 1, AP-1 transcription factor subunit)
- FSCN1 (fascin actin-bundling protein 1)
- GJB3 (gap junction protein beta 3)
- GJB5 (gap junction protein beta 5)
- GNA15 (G protein subunit alpha 15)
- GSDMC (gasdermin C)
- HEPHL1 (hephaestin like 1)
- IL20RB (interleukin 20 receptor subunit beta)
- IPPK (inositol-pentakisphosphate 2-kinase)
- IRF6 (interferon regulatory factor 6)
- ITGA6 (integrin subunit alpha 6)
- ITGB4 (integrin subunit beta 4)
- KCTD11 (potassium channel tetramerization domain containing 11)
- KCTD9 (potassium channel tetramerization domain containing 9)
- KLC3 (kinesin light chain 3)
- KLK5 (kallikrein related peptidase 5)
- KLK8 (kallikrein related peptidase 8)
- KRT14 (keratin 14)
- KRT16 (keratin 16)
- KRT17 (keratin 17)
- KRT5 (keratin 5)
- KRT6A (keratin 6A)
- KRT6B (keratin 6B)
- KRT6C (keratin 6C)
- KRT72 (keratin 72)
- KRT75 (keratin 75)
- LAMA3 (laminin subunit alpha 3)
- LAMB3 (laminin subunit beta 3)
- LDHA (lactate dehydrogenase A)
- LTB4R2 (leukotriene B4 receptor 2)
- LY6K (lymphocyte antigen 6 family member K)
- LYPD5 (LY6/PLAUR domain containing 5)
- MEAK7 (MTOR associated protein MEAK7)
- MICALL1 (MICAL like 1)
- NIPAL4 (NIPA like domain containing 4)
- PANX1 (pannexin 1)
- PKP3 (plakophilin 3)
- PLA2G4E (phospholipase A2 group IVE)
- PPP1R13L (protein phosphatase 1 regulatory subunit 13 like)
- PPP4R1 (protein phosphatase 4 regulatory subunit 1)
- RAET1G (retinoic acid early transcript 1G)
- RAP2B (RAP2B, member of RAS oncogene family)
- RHOD (ras homolog family member D)
- RHOV (ras homolog family member V)
- RIN1 (Ras and Rab interactor 1)
- RNASE7 (ribonuclease A family member 7)
- RPS6KA4 (ribosomal protein S6 kinase A4)
- S100A16 (S100 calcium binding protein A16)
- S100A2 (S100 calcium binding protein A2)
- SACK1A (scaffolding CK1 anchoring protein A)
- SACK1G (scaffolding CK1 anchoring protein G)
- SERPINB10 (serpin family B member 10)
- SERPINB2 (serpin family B member 2)
- SERPINB5 (serpin family B member 5)
- SFN (stratifin)
- SH2D2A (SH2 domain containing 2A)
- SH2D5 (SH2 domain containing 5)
- SLC10A6 (solute carrier family 10 member 6)
- SMCO2 (single-pass membrane protein with coiled-coil domains 2)
- SOWAHC (sosondowah ankyrin repeat domain family member C)
- SOX15 (SRY-box transcription factor 15)
- SPRR1B (small proline rich protein 1B)
- TCP11L1 (t-complex 11 like 1)
- TGM1 (transglutaminase 1)
- TM4SF19 (transmembrane 4 L six family member 19)
- TMEM154 (transmembrane protein 154)
- TNS4 (tensin 4)
- TRPV3 (transient receptor potential cation channel subfamily V member 3)
- TUBA4A (tubulin alpha 4a)
- TUBB6 (tubulin beta 6 class V)
- TYMP (thymidine phosphorylase)
- ULBP2 (UL16 binding protein 2)
